Gene list: Uric acid levels
Species: Homo sapiens
Database: Harmonizome dataset GWAS Catalog SNP-Phenotype Associations
Description: Is a quantification of uric acid, typically in blood. Uric acid is associated with gout, insulin resistance and cardivascular disease. (Experimental Factor Ontology, EFO_0004761)
Link: https://www.ebi.ac.uk/gwas/search?query=Uric acid levels
Set type: phenotype
Association: gene-phenotype associations by manual GWAS curation
Measurement: genetic association by data aggregation from genome-wide association and other genetic association studies

Genes (18):
- SLC2A9 (solute carrier family 2 member 9)
- ABCG2 (ATP binding cassette subfamily G member 2 (JR blood group))
- SLC17A1 (solute carrier family 17 member 1)
- SLC22A11 (solute carrier family 22 member 11)
- GCKR (glucokinase regulator)
- SLC22A12 (solute carrier family 22 member 12)
- PDZK1 (PDZ domain containing 1)
- CARMIL1 (capping protein regulator and myosin 1 linker 1)
- SLC16A9 (solute carrier family 16 member 9)
- F5 (coagulation factor V)
- ARID1B (AT-rich interaction domain 1B)
- MYO18B (myosin XVIIIB)
- WDR1 (WD repeat domain 1)
- TENM2 (teneurin transmembrane protein 2)
- VSTM4 (V-set and transmembrane domain containing 4)
- METTL6 (methyltransferase 6, tRNA N3-cytidine)
- FRAS1 (Fraser extracellular matrix complex subunit 1)
- ARHGAP26 (Rho GTPase activating protein 26)
